# mmu-miR-3096a-5p

Organism: Mus musculus
Source: Enrichr library miRTarBase 2017
Set type: experimentally supported targets of a microRNA
Resource: http://mirtarbase.mbc.nctu.edu.tw/

Genes (10):
- Gjc3 (gap junction protein, gamma 3)
- Erg (ETS transcription factor)
- Hykk (hydroxylysine kinase 1)
- Neu1 (neuraminidase 1)
- Slc43a2 (solute carrier family 43, member 2)
- Dnajb1 (DnaJ heat shock protein family (Hsp40) member B1)
- TNFRSF10A
- Mapkbp1 (mitogen-activated protein kinase binding protein 1)
- Cenpl (centromere protein L)
- Ids (iduronate 2-sulfatase)
